# actin filament depolymerization

Organism: Sus scrofa
Source: Gene Ontology annotations
Aspect: biological process
Evidence codes: IBA biological aspect of ancestor; IDA direct assay; IEA electronic annotation; ISS sequence or structural similarity

Disassembly of actin filaments by the removal of actin monomers from a filament.

Genes annotated directly (10):
- CFL2 (cofilin 2): involved in, IEA; ISS; IBA
- MICAL1 (microtubule associated monooxygenase, calponin and LIM domain containing 1): involved in, IEA
- MICAL2 (microtubule associated monooxygenase, calponin and LIM domain containing 2): involved in, IBA
- GSN (gelsolin): involved in, IDA PMID:30568254
- CFL1 (cofilin 1): involved in, IEA; IBA
- VIL1 (villin 1): involved in, IEA; ISS
- A0A287BRC5: involved in, IEA; IBA
- TWF2 (twinfilin actin binding protein 2): involved in, IBA
- DSTN (destrin, actin depolymerizing factor): involved in, IEA; IBA
- MICAL3 (microtubule associated monooxygenase, calponin and LIM domain containing 3): involved in, IBA; IEA

Identifier: GO:0030042
Synonyms: actin depolymerization
Parent terms: is a actin polymerization or depolymerization; is a protein depolymerization
